T cell, Embryo
Homo sapiens, CellMarker 2.0

Cell Ontology: CL:0000084
Papers: DL4-μbeads induce T cell lineage differentiation from stem cells in a stromal cell-free system. Nature communications 2021 (PMID 34408144)
Tissue: Embryo
Condition: normal

Marker genes (4):
- CD3: experiment (PMID 34408144)
- CD4 (CD4 molecule): experiment (PMID 34408144)
- CD8A (CD8 subunit alpha): reported as CD8; experiment (PMID 34408144)
- TCRαβ: experiment (PMID 34408144)
